Organism: Escherichia coli K-12
Source: Gene Ontology annotations
Aspect: cellular component
Evidence codes: IBA biological aspect of ancestor; IDA direct assay; IEA electronic annotation; IPI physical interaction

Genes annotated directly (8):
- napA: part of, IPI PMID:17130127; IBA
- napB: part of, IPI PMID:17130127
- narG: part of, IEA
- narH: part of, IEA
- narI: part of, IDA PMID:3053688; IEA; IBA
- narV: part of, IPI PMID:2139607; IEA; IBA
- narY: part of, IDA PMID:2139607; IPI PMID:2139607; IEA
- narZ: part of, IDA PMID:2139607; IPI PMID:2139607; IEA

GO term: nitrate reductase complex
An enzyme complex that catalyzes the formation of nitrate from nitrite with the concomitant reduction of an acceptor.
Identifier: GO:0009325
Parent terms: is a oxidoreductase complex
Child terms with annotated genes: NarGHI complex (3)
